Organism: Homo sapiens
Source: Harmonizome dataset Pathway Commons Protein-Protein Interactions
Set type: interacting protein
Association: protein-protein associations from low-throughput or high-throughput protein-protein interaction data
Measurement: association by data aggregation

Genes (49):
- PRPF4 (pre-mRNA splicing tri-snRNP complex factor PRPF4)
- PFDN1 (prefoldin subunit 1)
- CD2BP2 (CD2 cytoplasmic tail binding protein 2)
- SNRNP200 (small nuclear ribonucleoprotein U5 subunit 200)
- DDX23 (DEAD-box helicase 23)
- PPIH (peptidylprolyl isomerase H)
- KDM5B (lysine demethylase 5B)
- COPRS (coordinator of PRMT5 and differentiation stimulator)
- SART1 (spliceosome associated factor 1, recruiter of U4/U6.U5 tri-snRNP)
- GAR1 (GAR1 ribonucleoprotein)
- PQBP1 (polyglutamine binding protein 1)
- DDX24 (DEAD-box helicase 24)
- MEPCE (methylphosphate capping enzyme)
- PFDN5 (prefoldin subunit 5)
- RBM42 (RNA binding motif protein 42)
- RRP8 (ribosomal RNA processing 8)
- PFDN6 (prefoldin subunit 6)
- LSM6 (LSM6 homolog, U6 small nuclear RNA and mRNA degradation associated)
- TUT1 (terminal uridylyl transferase 1, U6 snRNA-specific)
- RPL22L1 (ribosomal protein L22 like 1)
- USP39 (ubiquitin specific peptidase 39)
- DHX38 (DEAH-box helicase 38)
- TSR2 (TSR2 ribosome maturation factor)
- LSM2 (LSM2 homolog, U6 small nuclear RNA and mRNA degradation associated)
- PRPF8 (pre-mRNA processing factor 8)
- VBP1 (VHL binding protein 1)
- UBC (ubiquitin C)
- PRPF6 (pre-mRNA processing factor 6)
- LSM7 (LSM7 homolog, U6 small nuclear RNA and mRNA degradation associated)
- PA2G4 (proliferation-associated 2G4)
- PRPF31 (pre-mRNA processing factor 31)
- ZRANB2 (zinc finger RANBP2-type containing 2)
- NAA38 (N-alpha-acetyltransferase 38, NatC auxiliary subunit)
- N4BP2L2 (NEDD4 binding protein 2 like 2)
- PRP4K (pre-mRNA processing factor kinase PRP4K)
- WDFY1 (WD repeat and FYVE domain containing 1)
- HNRNPF (heterogeneous nuclear ribonucleoprotein F)
- RHEBL1 (RHEB like 1)
- GPHN (gephyrin)
- PRPF3 (pre-mRNA processing factor 3)
- TP53 (tumor protein p53)
- NOC3L (NOC3 like DNA replication regulator)
- SNRNP27 (small nuclear ribonucleoprotein U4/U6.U5 subunit 27)
- MRM3 (mitochondrial rRNA methyltransferase 3)
- SNRNP40 (small nuclear ribonucleoprotein U5 subunit 40)
- EFTUD2 (elongation factor Tu GTP binding domain containing 2)
- LSM4 (LSM4 homolog, U6 small nuclear RNA and mRNA degradation associated)
- TRMT10C (tRNA methyltransferase 10C, mitochondrial RNase P subunit)
- PFDN4 (prefoldin subunit 4)

Gene set: TXNL4A
thioredoxin-like 4A. The protein encoded by this gene is a member of the U5 small ribonucleoprotein particle (snRNP), and is involved in pre-mRNA splicing. This protein contains a thioredoxin-like fold and it is expected to interact with multiple proteins. Protein-protein interactions have been observed with the polyglutamine tract-binding protein 1 (PQBP1). Mutations in both the coding region and promoter region of this gene have been associated with Burn-McKeown syndrome, which is a rare disorder characterized by craniofacial dysmorphisms, cardiac defects, hearing loss, and bilateral choanal atresia. A pseudogene of this gene is found on chromosome 2. Alternative splicing results in multiple transcript variants. [provided by RefSeq, Mar 2015] (NCBI Entrez Gene Database, 10907)
Link: http://www.ncbi.nlm.nih.gov/gene/10907
